Compound: TOZADENANT
Species: Homo sapiens
Database: Probes & Drugs

Targets (4):
- ADORA3 (adenosine A3 receptor): biochemical pActivity 5.8; cellular pActivity 5.3
- ADORA1 (adenosine A1 receptor): biochemical pActivity 5.82; cellular pActivity 5.62
- ADORA2A (adenosine A2a receptor): antagonist; biochemical pActivity 8.3; cellular pActivity 8.36; drug target
- ADORA2B (adenosine A2b receptor): biochemical pActivity 6.16; cellular pActivity 5.3
